Organism: Homo sapiens
Source: Enrichr library Jensen COMPARTMENTS
Set type: proteins located in a subcellular compartment
Resource: http://compartments.jensenlab.org/

Genes (39):
- ADAM17 (ADAM metallopeptidase domain 17)
- BSG (basigin (Ok blood group))
- BTNL2 (butyrophilin like 2)
- C3 (complement C3)
- CD46 (CD46 molecule)
- CD69 (CD69 molecule)
- CD79A (CD79a molecule)
- CFB (complement factor B)
- DDX53 (DEAD-box helicase 53)
- EFEMP1 (EGF-like fibulin extracellular matrix protein 1)
- FLCN (folliculin)
- GALP (galanin like peptide)
- GCSAM (germinal center associated signaling and motility)
- GNAS (GNAS complex locus)
- GP2 (glycoprotein 2)
- HBEGF (heparin binding EGF like growth factor)
- ISL1 (ISL LIM homeobox 1)
- LGALS3BP (galectin 3 binding protein)
- LOX (lysyl oxidase)
- MCHR2 (melanin concentrating hormone receptor 2)
- MUC5B (mucin 5B, oligomeric mucus/gel-forming)
- NDUFAB1 (NADH:ubiquinone oxidoreductase subunit AB1)
- NFKB1 (nuclear factor kappa B subunit 1)
- PAEP (progestagen associated endometrial protein)
- PAPOLG (poly(A) polymerase gamma)
- PAPPA (pappalysin 1)
- PCDH8 (protocadherin 8)
- PPP3CA (protein phosphatase 3 catalytic subunit alpha)
- RPA1 (replication protein A1)
- S100A8 (S100 calcium binding protein A8)
- SECISBP2 (SECIS binding protein 2)
- SERPINH1 (serpin family H member 1)
- SMOX (spermine oxidase)
- TRA-TGC7
- TRW-CCA7
- TWIST1 (twist family bHLH transcription factor 1)
- UMOD (uromodulin)
- UPK1A (uroplakin 1A)
- ZMYM2 (zinc finger MYM-type containing 2)

Gene list: Pilus part
